Gene set: PEX14
Species: Saccharomyces cerevisiae
Database: YeastEnrichr library PPI Hubs BioGRID 2018
Set type: interaction partners of the named gene

Genes (64):
DCI1, PEX10, CAT2, RNA1, SCM3, TOS3, PEX2, WSC3, PEX21, PEX7, GCD7, IDP3, HSP42, COG4, PEX18, PEX14, PHB1, PEX11, RPL34A, SPR3, PEX3, PHB2, ESL2, SSB1, SNN1,
FRQ1, PEX5, CTA1, PEX22, PEX4, TOM20, YIP3, RBK1, SGM1, UBI4, PEX25, ADY3, CCR4, PEX13, BFR1, MDH3, PEX8, PXA1, PEX1, EHD3, DYN2, PEX6, AKL1, GET3, CTR9,
PEX9, PEX12, MPT5, PEX15, PPA2, HRR25, LYS1, PEX19, PHO85, PEX17, DHH1, SPC105, REF2, SEC9
